hepatic veno-occlusive disease
Mus musculus, Rat Genome Database disease ontology annotations

A hepatic vascular disease that is characterized by obstruction of some of the small veins of the liver.

Identifier: DOID:0080177
Synonyms: hepatic veno-occlusive diseases; sinusoidal obstruction syndrome
Parent terms: is a hepatic vascular disease; is a Veno-Occlusive Disease
Child terms with annotated genes: hepatic venoocclusive disease with immunodeficiency (1)
Evidence codes: EXP inferred from experiment; ISO sequence orthology

Genes annotated directly (10):
- Hfe (homeostatic iron regulator): susceptibility, ISO PMID:15834437
- Ocln (occludin): ISO from CTD PMID:17015055
- Mmp9 (matrix metallopeptidase 9): ISO PMID:23303633
- Mthfr (methylenetetrahydrofolate reductase): susceptibility, ISO PMID:24583625
- Gstm1 (glutathione S-transferase, mu 1): susceptibility, ISO PMID:15142875
- Csf3 (colony stimulating factor 3 (granulocyte)): ISO from CTD PMID:8602625
- a (nonagouti): EXP from CTD PMID:32937126
- Thbs1 (thrombospondin 1): ISO from CTD PMID:35357534
- Hmox1 (heme oxygenase 1): ISO PMID:19387321
- Adamts13 (ADAM metallopeptidase with thrombospondin type 1 motif 13): ISO PMID:12040478

Further genes annotated to more specific terms (1):
Sp110
